Gene set: PMC8425158-13046 2021 2088 MOESM3 ESM.xlsx-down-peak-geneId
Species: Homo sapiens
Database: Enrichr library Rummagene signatures
Study: PMC8425158
Set type: gene sets mined from supplementary tables of open-access papers
Resource: https://rummagene.com/

Labelled down (611):
ABCB6, ABCG4, ABHD18, ABHD8, ACACB, ACADM, ADAMTSL4, ADAMTSL5, ADAP1, ADAT1, ADCY3, ADGRG6, ADGRL2, ADK, AFF1, AFF4, AGAP1, AHCYL2, AIFM2, AKAP13, AKAP8, ALMS1, ANAPC2, ANKFY1, AP3D1,
APC2, API5, APOOL, AQR, ARAP1, ARHGAP44, ARHGEF12, ARRDC1, ASCC3, ASH1L, ASPHD2, ASXL1, ATAD2B, ATG13, ATG16L1, ATG2A, ATP7B, B4GALNT3, BACE2, BAIAP2L1, BAZ2B, BCAR1, BEND7, BICD2, BIRC2,
BLTP1, BLTP2, BMS1, BOD1L1, BPTF, BTBD2, C1GALT1, C2CD3, CA5B, CAAP1, CALHM4, CAMK1D, CARHSP1, CAST, CCDC136, CCDC14, CCDC149, CCDC15, CCDC183, CCDC192, CCNG2, CCNH, CCZ1, CCZ1B, CDC42BPB,
CDH24, CDK18, CECR2, CENPC, CENPF, CEP170, CEP250, CEP290, CEP350, CEP43, CEP78, CFAP97, CHD2, CHD5, CHRNA3, CIC, CLBA1, CLDN4, CLIP1, CLMN, CNN1, CNOT3, CNTF, CNTRL, COL27A1,
COL6A1, COL6A2, CP, CPEB1, CPLANE1, CPQ, CRACD, CRAT, CRMP1, CROCC, CSNK1G1, CSTB, CSTF2, CUX1, CYB5D2, CYLD, CYP1B1, DCLK2, DCTN5, DDHD1, DDX51, DEF8, DEK, DENND11, DENND3,
DENND5A, DEPDC1B, DGKA, DICER1, DIDO1, DISP2, DMBX1, DMC1, DMWD, DMXL2, DNAJC22, DNHD1, DOP1A, DPH2, DPM1, DRC3, DSN1, DST, DUSP22, DYNLL1, DZIP1L, ECI1, EDC3, EEF2KMT, EFEMP2,
EGR3, EHBP1, EHMT1, EIF2AK4, EIF4G3, ELMOD1, ELP2, ENDOV, ENKD1, ENTPD1, ENTPD4, EPHX4, EPS15L1, ERBB3, ERCC3, ERCC6L2, EXO1, EXOSC2, EXT2, EZH2, FAM133A, FAM133B, FAM135A, FAM149A, FAM199X,
FAM86B1, FAM86B2, FAN1, FARP2, FARS2, FBLN7, FBXL5, FBXO27, FBXO3, FBXO48, FGFR1OP2, FGGY, FKBP14, FOSL1, FOXRED1, FRYL, FTO, FUT2, FUT2BP, GAB2, GAB4, GABPB2, GAK, GALNT10, GALNT12,
GGCX, GMIP, GNL1, GNL3, GNL3L, GOLGA3, GOLGA4, GOSR1, GPC5, GPHN, GPSM1, GSDME, GSTCD, HADHB, HCN3, HDAC6, HDAC8, HEBP2, HECTD4, HMGN3, HPS4, HSF4, HSPA4L, IFT22, IGF2BP3,
ILF3, INO80C, INPP5E, INTS15, IPPK, IQCH, IQSEC2, IRGQ, ITGB1, ITPR3, JAK2, JHY, JMJD1C, KANSL1L, KAT2B, KAT6A, KCNK13, KIAA0319L, KIAA1549L, KIF16B, KIF17, KIF26B, KIF27, KIF9, KLF15,
KLF5, KLHL20, KLHL22, KMT5A, KNDC1, LAMC3, LARP4B, LDB3, LGALS8, LHX6, LIME1, LINGO1, LMX1B, LOXL2, LOXL3, LPP, LRBA, LRP5, LRP6, LRRC27, LRRC37A, LRRC37A2, LRRC37A3, LRRC37B, LRRFIP2,
LRRK1, LSR, LTB4R, LTBP1, LTBP3, LUC7L3, LYRM9, LYSMD4, MACF1, MALT1, MAN1A2, MAP1B, MAP3K2, MAP4, MC1R, MCM10, MCM3AP, MCOLN3, MED13L, MERTK, METTL22, MEX3A, MFSD1, MGAT5, MIA3,
MID2, MIER2, MIF4GD, MIMS1, MINDY1, MLH3, MLXIP, MLYCD, MON1B, MRGBP, MTCL1, MTERF4, MTG1, MTREX, MTSS1, MYLK, MYO15B, MYO6, MZF1, NAGPA, NARF, NCOA6, NCOR1, NEXN, NFAT5,
NHLRC2, NHSL2, NLRC5, NMNAT1, NOC2L, NOL3, NOL8, NOXO1, NPHP1, NQO2, NSD3, NTHL1, NTPCR, NUDC, NUDT4, NUF2, NUMB, NUS1, OAS3, ODAD4, OFD1, OGDH, OMA1, OR1F1, OR1F2P,
ORC2, PAN2, PARP14, PARP8, PARVB, PCDH9, PCNT, PCSK6, PDP1, PDP2, PFAS, PHF14, PHF20L1, PHIP, PIGG, PIGQ, PIK3C2A, PIK3CA, PIK3R3, PIM1, PIP5K1A, PKD1, PKD2, PLCG2, PLEKHA7,
PLK3, PLXNB1, POLG, POLR1D, PPARD, PPARGC1B, PPCS, PPFIBP1, PPP1R12A, PPP1R16A, PPP1R3D, PPP1R9B, PPP2R5B, PPP6R2, PRDM11, PRDM16, PRKDC, PRPF40B, PRR5, PRSS16, PTCD1, PTPN13, PTPRF, RAB11FIP4, RAB40A,
RAB40AL, RAB40B, RAB9B, RAD54L2, RANBP3, RASAL2, RASL11B, RAVER2, RBM15B, RBM25, RBM33, RBM6, RBMX2, RDH13, REEP3, REEP5, RELL2, RET, RGMB, RIOK1, RIOX2, RMND1, RNF213, RNF216, RNF31,
ROBO1, ROGDI, RPAP2, RPGRIP1L, RPS10, RPTOR, RSF1, SAP18, SARM1, SATB2, SCFD2, SEC16A, SEC24A, SERF1A, SERF1B, SETDB2, SGF29, SH2D4A, SH3BP2, SH3BP5, SH3PXD2A, SH3PXD2B, SHANK3, SHROOM1, SIRT1,
SLC20A2, SLC22A5, SLC25A26, SLC25A28, SLC2A13, SLC36A1, SLC49A3, SLC4A3, SLC6A17, SLC8B1, SLX4, SMAD7, SMARCAL1, SMC5, SMG5, SMG6, SMIM11, SMIM45, SNX29, SNX29P2, SOS1, SP100, SPATA6L, SPTBN4, SREK1IP1,
ST3GAL1, STAT5B, STK25, STRADB, STRIP2, STT3B, STX18, SVIL, SYT15, SYT15B, TACC3, TAF2, TAF8, TAFAZZIN, TANC2, TANGO2, TAPBPL, TBC1D1, TBC1D16, TBC1D2, TBCD, TCEAL1, TCFL5, TEAD1, TERF2,
TFEC, TFPI, THOC2, THSD4, TJP2, TMEM138, TMEM169, TMEM38A, TMEM63C, TMEM91, TNFRSF11A, TNNT1, TNPO2, TOLLIP, TOM1L1, TOP3B, TP53BP1, TPCN1, TPM1, TPR, TPSG1, TRAK1, TRAPPC12, TRAPPC8, TRERF1,
TRMT10A, TRPM7, TRUB1, TSC1, TSPAN4, TSPAN9, TSPYL2, TTC28, TTC3, TTLL4, TUBA4A, TUFM, TUG1, TXNDC12, TXNRD2, UBE2D1, UBE2Q2, UBXN4, UHRF2, UNC13A, UNKL, URB1, URB2, USP2, USP31,
USP34, USP36, UTP25, VCAN, VIRMA, VMAC, VPS13D, VPS45, VPS4A, VPS53, WARS1, WDFY3, WDPCP, WDR36, WDR5, WDSUB1, WNK1, WNK2, WRAP73, WRN, WTIP, WWC1, YAE1, YTHDC2, ZBTB25,
ZBTB40, ZBTB46, ZBTB47, ZC3H11A, ZC3H11B, ZC3H12B, ZDHHC23, ZDHHC6, ZDHHC8, ZFHX2, ZFP69, ZFYVE26, ZMYM6, ZNF106, ZNF112, ZNF148, ZNF266, ZNF335, ZNF397, ZNF419, ZNF444, ZNF561, ZNF562, ZNF575, ZNF667,
ZNF773, ZNF879, ZNG1A, ZNG1B, ZNG1C, ZNG1E, ZNG1F, ZNHIT3, ZSCAN25, ZSCAN30, ZWILCH
